OMIM Gene-Disease Associations
Organism: Homo sapiens
Source: Harmonizome
Disease- or phenotype-causing gene mutations for heritable human diseases or phenotypes curated from biomedical publications

## fibrosis of extraocular muscles, congenital, 1
Genes: KIF21A

## cone-rod dystrophy 15
Genes: CDHR1

## deafness, autosomal dominant 36
Genes: TMC1

## ciliary dyskinesia, primary, 15
Genes: CCDC40

## mental retardation, x-linked 46
Genes: ARHGEF6

## immunodeficiency, x-linked, with hyper-igm
Genes: CD40LG

## hypophosphatemic rickets, autosomal recessive, 2
Genes: ENPP1

## {spina bifida, susceptibility to}
Genes: CCL2

## ceroid lipofuscinosis, neuronal, 2
Genes: TPP1

## leukoencephalopathy with brain stem and spinal cord involvement and lactate elevation
Genes: DARS2

## griscelli syndrome, type 2
Genes: RAB27A

## leukemia, philadelphia chromosome-positive, resistant to imatinib
Genes: ABL1

## microcephaly, seizures, and developmental delay
Genes: PNKP

## charcot-marie-tooth neuropathy, x-linked recessive, 2
Genes: CMTX2

## chorea, hereditary benign
Genes: NKX2-1

## barrett esophagus/esophageal adenocarcinoma
Genes: ASCC1, CTHRC1, MSR1

## {diabetes mellitus, insulin-dependent, 12}
Genes: CTLA4

## spastic paraplegia 47, autosomal recessive
Genes: AP4B1

## familial cold autoinflammatory syndrome 2
Genes: NLRP12

## {prostate cancer, hereditary, 14}
Genes: HPC14

## spermatocytic seminoma, somatic
Genes: FGFR3

## mental retardation, autosomal dominant 6
Genes: GRIN2B

## osteopathia striata with cranial sclerosis
Genes: AMER1

## {lewy body dementia, susceptibility to}
Genes: GBA1

## [birth weight qtl 3]
Genes: FGQTL6

## bleeding disorder, platelet-type, 17
Genes: GFI1B

## pontocerebellar hypoplasia, type 1b
NT MGI. (Human Disease Ontology, DOID_0060266)
Genes: EXOSC3

## deafness, autosomal recessive 30
Genes: MYO3A

## progressive external ophthalmoplegia with mitochondrial dna deletions, autosomal dominant, 6
Genes: DNA2

## carpal tunnel syndrome, familial
Genes: TTR

